genetic disease (part 2 of 2)
Homo sapiens, Harmonizome dataset DISEASES Text-mining Gene-Disease Association Evidence Scores

A disease that has_material_basis_in genetic variations in the human genome. (Human Disease Ontology, DOID_630)

Set type: disease
Association: gene-disease associations from automated text-mining of biomedical literature
Measurement: association by text-mining

Genes, continued:
SEL1L, PCM1, DYNLT2, LPIN1, HMX3, NUP107, RNF207, ASAP2, SPEM1, ZNF536, AP1G2, RP2, GNB1L, SLC1A2, RAB43, TNN, GRK4, CIAO2B, STARD8, CNR1, SPATA4, RUFY3, MPPED2, RAB28, GRB14,
LDB1, NAV1, ELSPBP1, TNNC1, TSPAN7, NEUROG2, SLC39A13, GLRA2, DLG4, ZFR, CPA4, IBSP, ABCC12, PRKY, DMRT2, RALGPS1, BLVRA, UBQLN2, FRA10AC1, PTBP2, CENPL, OSBPL5, CENPE, MAPKAP1, RAG1,
NCF1C, CECR2, PILRA, XYLT1, CARS1, PDGFA, B9D2, TMOD4, TADA1, OR4N4, COG4, TSN, RAB6A, PDE4DIP, ACBD3, COL4A2, NAT14, MAP2K4, AGRP, HMMR, WHAMMP3, FRS2, FMOD, CNTROB, SPIDR,
IGF2-AS, KRR1, SETD5, UPK3B, SLC24A4, CPED1, SYNGAP1, LIMK2, ANXA6, RPS6KA6, ZNF33A, GALNT11, ID4, GFI1, HEY2, KIF11, CDH12, GABRA1, PNPLA1, KCNN1, UBE2QL1, TTLL1, ITGB7, SIRT7, SNAP25,
STXBP1, NCF1, APIP, SIRT6, YIPF1, SIX6, NXF2B, NXF2, AK3, METTL16, UBE2G1, SALL4, TSPAN1, HLA-DMA, PSMC3IP, RBSN, PLA2G4A, FES, CRIPTO, SPAG6, JPH2, TPH2, EFNA2, TMPRSS11D, WDFY3,
MTFMT, FGF20, PRICKLE2, DLGAP2, PHOX2B, BTG3, GJD4, CD99, GOLGA3, MBNL2, CYP4F8, SCO2, ESS2, ZMYM3, RAG2, KDM2B, SEMA5A, BECN1, SRF, OR10X1, AEBP2, BCLAF1, TRAPPC9, DIABLO, MINK1,
LUZP2, PDE9A, ETNK1, MAMSTR, IL17RD, FOXQ1, SHANK3, FYRD1, GNAZ, NFYA, MICU1, GATA5, GRIP1, TAF1, GRB7, ZNF451, RPS18P12, RPS18, SMARCD3, TSLP, NEFM, PPM1D, IGSF3, SLC6A5, MRPL40,
PGGT1B, SLC38A2, COL9A3, CPB1, ARL2, PPIE, DCXR, NKX2-6, NRXN2, SETD4, RTCB, CA8, TNS3, LAT2, PRP4K, CPA2, NTN3, DTX1, RASGRP1, EXOG, CIB2, PDXK, DMTN, PACRG, COL5A3,
PHKA2, LMO2, FKBP14, UPF1, ANXA7, HNRNPK, EVA1C, DLX1, BAIAP2, TOP2B, ZW10, TPM2, AUTS2, ENY2, KRT24, HADHB, RRAS, PDYN, GLOD4, NABP2, C21orf58, GRHL1, PCARE, PAX5, PAPLN,
C9orf72, CD1B, ARID5B, B3GALT6, ZMYM5, PACS1, CCNG1, HNRNPF, UBE2E3, MYO6, DYNC2I1, CKM, STAG3, COBL, TMEM164, EML5, SPRY4, KCNMB4, PEX12, EPHB2, DXO, ACADVL, CYB5A, EBF2, POU3F2,
TPK1, PLOD3, MAP7, SEC23IP, RABIF, CDC6, MPRIP, BHMT, GPNMB, SIRT5, CDY2A, FNDC3A, BCL6B, ESX1, SIRT4, RPP25, CPA5, PPM1L, ZNF22, WSB2, CYP3A4, HDAC3, SDC2, HSD17B2, SIRT3,
CHPF, CEP250, MEF2A, DPP6, EYS, CYP4F2, GPS1, DISP1, VIPR2, TRRAP, ECI1, PARD6A, GLRX2, KIF3C, GAD1, SLC18A2, MYL9, DEPDC5, HOXD13, RBP1, GSTT2, DRD1, ZFPL1, RCBTB2, SNAPC3,
MRPS18A, ASCC3, CHAF1B, STK32B, EIF6, IGKV3-20, TBR1, SLC6A1, MYCL, PPIB, DSCAML1, NUCLEOLIN, ERBB4, PRG2, TOM1, GLRX, VPS28, PCDH9, LDB3, GSTT2B, IGFBP4, UBC, PHPT1, SLC7A2, IGLV3-21,
CDHR5, TECTA, ANKRD11, TOP3B, WNT3, UNC5A, DRAXIN, KCNB1, VPS35, PPM1E, YOD1, NXN, HIF1AN, C11orf58, PGPEP1, ZWINT, CTSL, LCLAT1, PIGH, NRK, GREM2, WASF3, PTMS, FRMD6, ATF6,
PTBP1, IL10RB, DUOX1, CYP26C1, COQ7, PHKA1, TBL2, CHKA, GP9, USP28, B4GALNT1, MARS1, PDP1, RBM28, IL1RAPL2, APOL1, ORM1, DNAJC5, TINAG, RBFOX3, BCAR1, RBX1, BCL7B, EPPIN, CENPC,
INTS8, FARSA, PDE8A, SH3GLB2, GABBR1, FA2H, OPA1, EIF3H, CNTF, TMEM43, PPP1R1B, PRMT2, HACL1, SETD2, FOXP1, S100A3, PDE6D, MXI1, TAFA2, HTRA2, ID1, P4HTM, ST7, SLC12A1, RDH12,
RASGRF1, LIN28B, DKC1, SLCO5A1, S100G, HOXB6, MBOAT4, GFI1B, KLK1, MIR19A, SRRM2, ACOX1, TMOD1, PACSIN1, EXOC4, DTNB, CBFA2T3, FLOT1, RBPJ, CPD, ROCK1, ACTN1, PBLD, LEF1, OCM2,
NTF3, KCNH7, ETV2, ARL4C, RNASEH1, CAVIN1, JADE1, ADGRE2, CEP97, ARPP19, PFKP, SERP2, UBA52, P2RY12, LBP, CEMIP, NDST3, CDH2, CRX, NRIP1, PSMD4, RACK1, PBX1, NXPH1, PMVK,
IFNGR2, OLIG1, HSPB8, CPLX2, HYAL1, SMAD7, PSMC3, ITGA9, RASL10B, SGSM3, RBCK1, LMBR1L, FGD5, PPP3CB, PUS10, SNRPA, KIF3B, CDC14A, TEAD4, PRKACG, PODXL2, PCBP3, PKHD1L1, ANXA1, KEAP1,
HAGH, FOXE1, CCL19, MYO1H, SMARCD1, HINFP, RFXANK, RBBP8, KRT15, PPIH, MYOZ2, TAF11, INCENP, UBE3C, NLGN1, PTPRZ1, TBC1D30, ITGA1, PTPRN2, GYG1, DIO3, EIF2AK2, GLUL, ADAP2, MTMR12,
NRDC, ADORA2A, DSE, MEPE, CNTN4, TAF7, KMO, CRIPT, DCTN1, TEFM, RNF2, TRPM5, RNF111, FNBP1, CEND1, GABRG2, CCDC85A, UNC119B, SMARCD2, TGFBR3, MLN, SLCO3A1, RNF34, ACTL6A, PARN,
SERAC1, CRELD2, LPAR6, DCAF17, NANS, DNAJC12, CUL4B, ACTA1, HFM1, KDM4A, GLS, FOXK1, TRAPPC8, ICAM2, CLEC3B, EPHB4, LIPH, PDS5A, STAG1, PLXDC2, SPAG5, RXYLT1, COX15, FAM120C, SF3B4,
PTK2, PDE1B, FOXN3, MBD5, CEACAM8, IGHG2, NANOS2, BMP7, GABRA3, DRC4, TNNI1, MYH2, YWHAB, SLIT3, RSPH6A, ARID4A, WDR45, SPAM1, PRIMPOL, FBLN5, AATF, RPS28, ASAH1, SMYD1, WDPCP,
SLC41A3, NMUR2, ATXN1, NPL, SYT7, KLF9, FOXRED1, SLC13A3, OSR2, OR1E1, SPOP, GNS, SLC5A1, FAAP100, SCP2, THAP1, SCARA3, SYNGR2, ANAPC10, PC, SLC41A1, MCM3AP, SLC16A1, PEX13, LUM,
POP4, C1RL, F8A1, F8A2, MT-ATP8, PPA1, UBE2G2, CDC42EP5, ADAMTS1, DARS1, HTR6, DNAL4, DUSP1, ABAT, KIFC3, POFUT2, MMP20, FAU, NPAS2, TLK1, TAGLN3, ANGEL1, IFNA1, TNNI2, ACP2,
NUFIP1, ZNHIT2, UBA6, DPY19L2, HMGN2, EMC10, PLCG2, MYF5, FOXK2, FAM3C, RNF216, DEPTOR, NEBL, NTS, AADAT, EPHA2, ZDHHC13, CASKIN1, EN2, BOK, WNT16, SEMA3D, OCM, SLC25A17, POLE2,
HSPA13, PEX3, SLC41A2, ZNF271P, B4GALT1, STK36, TEK, SOX13, HLA-DPB2, DIAPH3, PRRX1, TNR, PAXBP1, TSR2, PRMT1, SYNDIG1L, RGS18, TRAF4, EME1, IKBKB, CCL21, SUPT6H, PCSK1, OMA1, TCTN2,
ENAM, BLOC1S2, TAF12, ZNF462, SLK, ATP2C1, GTPBP6, DNM1L, AURKAIP1, IL17A, SRPRB, PEX16, GMPPB, MAD2L1P1, CTH, TRAF5, DGAT2L6, MAP4K5, CD3G, NFATC2, ADD2, SH3GL3, UTP6, CLSPN, SPAG17,
HSPA6, NDUFS2, ARHGAP25, KAT2A, NPDC1, DR1, INHBE, DRAP1, NUBP1, PRR4, ITK, CLOCK, PTPN5, PIGC, MRM2, RNASE2, CHD3, FERMT2, EPB42, ABCD1, RGS7BP, RPS27A, CD3E, PLAG1, TCHH,
CD53, ERN1, NSMAF, MAP3K7CL, TAB2, CYP26A1, TNNT3, METAP2, PACSIN2, ITGAD, ABCA9, UNC119, MYO3B, KCNT1, JCHAIN, BAG4, RIPK2, SPANXA1, SPANXA2, CAMK2B, ASAP1, NEK7, MKI67, ABCC11, NKX2-5,
MNAT1, MSMB, SRRM1, POU4F1, MS4A1, FST, IRF7, PNPLA6, NBPF1, FGD4, MT2A, ENSA, NDUFAB1, ABCA10, PLLP, HADH, DUT, SMC2, ABCA6, TCERG1, RASD2, TMEM100, COA5, PAX1, P2RY14,
RNF146, RFX3, MAPRE2, MCHR2, HAND2, MYOCD, MCRS1, VGF, RIPK1, PPP1R14A, IFNAR1, GALNT16, DLL3, TAS2R14, SLC27A2, FUT3, SEC24A, DERL3, TRIM63, SLC18A1, AP3D1, RXFP2, KIF22, DPH1, MAPK8IP1,
TEX28P2, TEX28, NPAS3, GPT, TREX2, TMEM54, DHRS3, RRP1B, CCNO, MED25, SGIP1, CLEC19A, CRABP2, GON4L, MAGOH, COA6, COMMD4, SFRP1, CLDN14, BLMH, PSMA7, SLC19A1, EYA4, HIP1R, TBX2,
ZP3, PABPC4, BEST4, OPN1SW, ZEB2, GDF5, MAD2L1, SSTR3, YIPF4, PSG6, SMARCC2, LDHA, SUB1, CD5L, CORT, CC2D1A, SHANK1, MIR192, ATP6V0B, CAMK4, MAPRE1, PLXND1, FSTL1, LAPTM4B, DUSP6,
SCO1, GSX2, MYH11, PPP6C, NR6A1, HOOK1, GRPR, CHD1, PPP2R5C, BASP1, RND3, PLA2G4C, PRSS12, MUC13, SEC62, KRT84, NFYB, TMPO, OXTR, GABRA2, CEBPB, PSMA5, GNG7, TRIOBP, ALX4,
VGLL3, NCK1, PLK1, IGFBP6, OR5AC2, PRKACB, COL22A1, SAMD9L, CCDC62, MAGOHB, CDK13, SCAMP3, SESN2, UGT8, APEX2, KCNAB3, TARBP2, CACNA1H, ERO1A, TNRC6A, NAPA, PRKAR2A, RPL32, NXT2, PTPRJ,
CBX1, EGR3, NETO2, BRD7, QPRT, AHR, NCBP1, ARFIP2, NMB, STRN, AMTN, ERI1, LRRC18, AZU1, TTF2, ABRA, IFNAR2, CDCA3, HDAC5, NSMCE2, DYNLL1, CUTA, SMC1B, GSDME, SLC75A1,
PHF8, IPO7, RAB4B, TNFRSF19, BCL3, TNFRSF21, P2RY4, FNIP2, STAC, OSGIN2, TLN1, BABAM1, CYP2A13, SRL, PDZK1, APOM, CDHR2, CAST, DNM3, GLRB, ATF2, TBK1, HK2, TBX4, FUT7,
ODAM, HYOU1, ODF1, SCAND3, FOXF2, FNIP1, SETDB1, S100A10, MED12L, NUP62, CHST11, MEIS2, PLIN1, MDK, KIF17, CHODL, HERPUD1, SPRR1B, KRT5, FUCA1, NOP56, SLCO4A1, ERLEC1, SEMA3E, MTMR3,
GTF2B, AASDHPPT, SPAG16, ADNP, AKAP3, CDH6, BRD4, ARL6IP5, CRY1, ANO2, GCHFR, MYBPH, HEXB, WWOX, PCGF2, ZNF395, TOX, AMIGO2, GTF3A, DENND2B, MRPL13, FAM20B, ST3GAL4, POFUT4, PZP,
IGLV5-48, TSG101, GAS2, UACA, ITGA8, EPHA7, TANK, VPS13D, ERP29, NDUFV2, STAU1, MREG, SCN2B, GRHL3, DLG2, COPE, BMPER, ACAD8, EGFLAM, GANAB, LIN7B, KCNA2, PTP4A2, FKBP1B, TCF3,
EXTL1, MID2, SAR1B, RAD51D, FEM1B, HSD17B1, KMT5B, HSPA5, ARHGEF9, ONECUT2, DHODH, GINS3, SPTAN1, GRIN2A, ICMT, RAB3A, SFTA3, DSEL, SHKBP1, CHMP2B, GRWD1, KLK14, PIP5K1B, SMARCC1, RPS26,
NIT2, FLT4, NDST1, ASF1A, PDE4A, AKAP4, OTUB1, CLDN8, TIMM23, HAS3, FPR2, PTPRB, CHD8, NDUFB10, CDH4, MYPN, VEGFB, SURF1, CCNT2, IL1R2, KLF6, NUP98, CDH8, MYL12B, TMEM245,
KLHL2, RAB31, PLXNA4, SPRR3, KCNA3, F2RL1, CS, COX10, SIAH2, MZF1, TFB1M, CETN1, HNF4G, WDR13, KLF15, SLC17A7, GABRA4, DUOX2, CYP7A1, PTPN13, UPK1B, HDAC7, TFAP2B, PMF1, CAMK2A,
FHOD3, BSX, MALL, TPR, VEZF1, HAO2, PRKD1, ANGPT4, PDLIM3, MUC17, GCLC, METRN, SQLE, USP6, DYNLT3, HRK, ICAM4, FAT4, NME1-NME2, CD27, TCN1, FOXA3, APOL2, JAK1, HMGA2,
PPAN, INCA1, DNAJB9, TRDMT1, WNT1, REG1B, AQP5, DCTD, DNAJB6, CD2BP2, SNX3, FOXN1, PLD1, CDR1, SLC50A1, ACCS, UBXN1, TACC1, MPP7, EIF2S2, SCN3B, PFDN2, AKAP7, GRK2, DDX56,
POFUT1, ATL2, BAZ1A, EXOC7, CXXC5, BCAN, HTR1A, S100A12, KRT75, ILK, SP4, NOS2, FMNL3, NFASC, HIPK2, AQP1, ERBIN, GOLGB1, AKR7A2, RHBG, SULT1E1, GABRR2, SYNM, OAZ3, PIAS1,
GLP1R, PSMA2, MYO5C, ENPP2, FANCB, C8A, STX5, SLC7A1, SMPD2, NYX, AARS2, MYO1C, ARHGEF1, SOX4, GDF10, OS9, RRAGC, KDM2A, SYCP3, NAPG, CD48, MME, GYPE, BIRC2, PGM2,
HAAO, BIN3, BNIP1, MANF, SPAG1, IMMP2L, DDX20, ELOA, RASAL1, HOXB7, C5, FGR, CSNK1D, ACADSB, NDUFB9, MAGI2, LPP, PRICKLE1, HCN1, CTSH, RALY, RGPD1, SLC7A6, SZRD1, TEAD1,
KLK4, DISC1, CCR4, CHD4, GUCY2F, MAPK6, PODXL, BCAS2, KALRN, TSFM, DSG3, LRBA, NTF4, NPPB, MYH4, MSTN, TMC1, UNC45B, ABCF2, BPGM, MAPK11, BCL7A, PRPF40B, URI1, PALB2,
POLE, CAMKV, PCOLCE, ESPL1, MAS1, DLX6, ANKRD6, SKI, BAG3, ORAI2, NFATC3, DMBT1, MYO3A, COX4I2, PARK7, PARVA, NXNL1, DGAT1, NEUROD2, UBE3B, KCNK6, ZMIZ1, SPARC, ZC3HC1, B4GALT3,
ADRA1B, NR4A2, CXXC1, SYT9, PIGN, FCGR1A, MED13, OBSCN, CCT3, ABL1, CLEC1B, LMOD2, SARS1, STX12, COPB1, TRAF1, FTCD, SFRP4, DKK4, PFDN5, GLMN, ADIPOQ, TUBB1, MED13L, HOPX,
ADGRG2, NFU1, KCNG2, SPTLC1, ATOH1, VPREB1, MYL11, DGCR8, SNCB, NFE2L2, ADAMTS14, SRSF9, A1CF, CPSF4, IGSF1, CSN3, MANEAL, CDHR1, CCN4, ASH2L, SLC25A19, HOXB8, CHCHD2, SYNPR, PAX7,
GPR162, ING1, ABHD12, FUS, MATK, ROCK1P1, AFF3, PPP2CA, ACACA, IMPA1, ATXN2, USHBP1, EIF4EBP3, JPH1, PIGV, PRPH2, CAPN1, NFKBIB, CASP2, PEX19, EGLN2, PPP1R15A, ARRB1, DENR, NOS1,
RNF8, PCK1, DEXI, NCAPD3, RPH3A, ATP2A1, GGTLC2, CORO1A, TRPV3, DSCC1, PARP2, SLC1A3, SSTR4, CLEC7A, STK25, SP100, IGHA1, CYP24A1, HOXA4, MYOM2, WEE1, ASIP, GPT2, RUVBL2, PSPN,
NCR3, MFN1, SLC8A1, GCAT, FUT1, MAPKAPK5, USP1, VPS36, SYT10, GRID2, DUSP4, B3GNT6, ZNF385B, RNF4, NLRP12, NEUROD4, RPL31, PIGT, COCH, SMURF1, DTL, JAG2, FAAH, MYOC, ERC1,
SLURP1, SIGIRR, RARA, ANXA4, HSPA14, LEFTY1, LIMD1, HCK, DCSTAMP, CCN2, CACNB3, PLIN2, EPHA6, CHRM5, METTL13, CLDN19, SPINK2, NAP1L1, TET2, CLIP1, OTP, CASP14, CXADR, ENTPD2, CLDN3,
ADCY1, NKX2-2, FOXH1, TRPC4, PRPF3, PSD3, MST1, RAB1A, ASMT, EEF2, PRPF8, CPT2, ZNF484, SFMBT2, NDUFAF1, DAD1, BMP1, RPAP3, VAV2, MYO5B, ZDHHC12, SCAMP5, COQ4, ALK, ST3GAL5,
SFI1, NRGN, SPATA13, SLC4A11, DOCK5, DOCK2, PIK3CB, NBEAL1, GNB1, USP9X, C4A, MYO1E, CNTN1, CPB2, MED10, FKBP2, TACC3, BMP2K, SLC30A8, TAF10, EIF4A3, TUBA1C, ZNF674, PIK3R5, PAPSS2,
CDK9, ATG5, MYH1, CRB3, H1-1, CXCR5, KLHL17, OTX1, CSNK2A1, COQ8B, CHURC1, PRM1, EHD1, RAB11A, HS3ST1, GLUD1, PRPF40A, LMOD1, ICOSLG, TFF1, ORAI3, UBE2V2, MTO1, AGTR1, GNAQ,
MIR10B, HEPH, ABI2, USO1, CCDC6, BAD, SLA2, TUBA1B, PTTG1, LGMN, COX4I1, APOC3, CELF2, SPRY2, CCL20, PSIP1, ADRB1, IARS2, KHDRBS1, UNK, AK2, HOXA9, FDFT1, SGTB, CLDN4,
CAPZA1, PRKACA, TXNDC9, SSR1, GPR155, TUFT1, PSMD12, STRC, ZNF423, STRCP1, GREM1, RALBP1, NCOR1, SF3B2, DMAP1, HAPLN1, DDR1, DDC, BEST3, GIMAP5, TUBE1, DAAM1, GH2, SH3RF1, TNFRSF11A,
PRCD, PLCH2, EDNRA, BIRC5, RCVRN, MAP3K10, TSKU, MFHAS1, NEIL2, CRNN, CTNNA2, ANKRD1, CSMD2, SAFB, DNAAF4, BLNK, SF3B3, CYP2F1, CYP2A6, GP6, MARCHF7, GABARAP, NBR1, COQ2, COIL,
UVRAG, NPY5R, CCL22, ENTPD5, BCAM, RPS9, FRMPD1, SSRP1, KIF20B, KCNIP2, HTR1F, NAT10, SLC4A7, ZC3H13, CFAP20, CLEC3A, DOCK4, FZD1, DIRAS3, PRELP, ANAPC5, FUT8, GPSM1, GPRASP2, CHRDL2,
PTPRN, RBPMS, MAPKAPK2, PTPRU, DOCK7, SSB, SLC17A6, KRT7, C19orf12, ITSN2, AMBN, MRPL12, FAN1, PPP1R3B, CLEC2B, MLF1, SCRIB, CROCC, UBE2A, PDGFD, COQ9, MTA3, CAVIN4, RHOB, TRPM4,
SUMO1, MECR, PCLAF, DCD, DAP3, IRX5, HTN1, HSPB2, UBE2I, PNMA1, GSG1L, LHX1, ECEL1, PPP1R9A, CDK10, GPR148, GABPB1, SPRED3, TOR1A, CDK20, HLF, ACSL1, HTR2B, AADACL3, GUCA1A,
HOXB9, ACP4, VAMP8, SLC25A3, ASPH, PTPRH, FZD3, DNAJB8, TAF1L, ABCB5, KCNH3, FZD8, MRC2, GPM6B, DVL3, PTF1A, GRINA, NR1H2, EPHA5, CDC5L, CHRND, EMP1, RBM10, GRM2, PPP2R2B,
SSBP1, SETD1A, ABCC5, RRS1, AOPEP, KLK11, DLG1, PFKFB1, C11orf21, CDK11A, SDCBP, SELPLG, MYH3, SERPINB8, SYTL4, TRADD, SNHG12, MAP3K5, CHD1L, PSME3, ULBP1, PDGFC, KRT3, FZD2, ARTN,
GRIK2, ALG12, RBP2, GPBAR1, MEP1B, RPL10, GET4, RORA, C11orf40, RIMS1, TENT4A, RAP1A, MAP2K3, ATP2B2, H2BC26, TRIM4, TAF4, ZDHHC15, ACAD9, INA, H2BC18, CAMK1D, HMGCS2, NIPSNAP1, EPS8,
NOX4, MEIS1, PDC, RAPGEF3, SHARPIN, DIAPH1, HNRNPM, PALS1, H2BC1, MAGEA4, POLA1, H2BC5, H2BC9, SCN1A, CSRP2, RGL2, MAGEB1, IL11, USP18, ABHD6, OPCML, COQ6, HELT, MMP26, STX4,
GBP1, NMNAT1, SSTR5, GCGR, BHLHE22, CBX4, CDKN3, PAQR7, NR2F1, BUB3, LAYN, TOMM20, MC5R, RAD51C, GIT1, HHEX, FOXF1, SGSH, TRAF7, H2BC7, H2BC4, RRAGB, LCA5, PI4KB, NAA15,
DOLK, ITGB1BP2, ALYREF, VANGL2, DLG5, DGKQ, LGR5, DAZL, CACNA1D, VAMP1, APC2, E4F1, OR10R2, SPTBN2, ERVW-1, FREM3, PTGS1, CHRM4, RAD51AP1, IGHV3-30, GPD1, CLDN11, TCF20, GCM2, TTC28,
S100A2, NDE1, MAOB, CPSF1, SLC39A14, CARMIL1, PPP5C, ARAP1, OPTN, ZP2, DCTN3, ME3, FABP1, TAGLN, HHIP, CRTAP, NEFL, PRPF31, MAMLD1, ATP5MC3, GIT2, NSG1, TBX19, RPL14, RBM20,
ARHGAP6, FZR1, EEF1D, COX17, IGKV1D-42, AKAP8L, PAICS, MCC, TBX20, DCAF1, PLAC8, HTR1E, SLC30A10, PTPRO, MAX, NTM, RLBP1, BCL11B, STYX, G6PC2, P3H1, POLR2A, AIM2, EIF4G1, RCN1,
CCN5, EIF2AK4, SOX17, CACNB1, IRX4, PFKFB2, RCHY1, ZNF804A, SLC9A9, NOTUM, CEP104, CARD9, KCNK1, SLC39A6, SYCN, KIAA1549, RANBP2, SLC25A16, TMPRSS4, MFGE8, MTMR6, CRLF3, IGH, PPIF, BARD1,
HRH1, ECT2, CFL1, PPP1CB, ACY3, CEBPE, PLAU, PIP4K2A, AIMP1, SCEL, TUG1, WSB1, MLX, CRTAC1, RSPO1, COQ8A, PPP3CC, PI16, TAF8, TNFRSF6B, ZNF708, ZNF138, MAP3K13, FAF2, ADAMTS5,
SLC6A7, WNT2, PSMC5, TRPA1, CD58, PASK, TMOD3, NFE2L1, AGAP3, ODF2, MYOM1, TRPM8, POLK, NTRK2, KCNAB1, NECTIN1, BLK, PIK3C3, ESPN, PPP1CC, THBS4, POU3F1, VRK1, GJC2, APOBEC3C,
GCNT4, ZNF148, NELL1, TIPARP, HDAC1, TBX21, DPYSL2, PPP3CA, ADCY3, FGF4, MEP1A, OTOF, EGLN1, IL33, HAO1, PSMC1, PRKCG, NRCAM, PPEF1, DGKA, IL1R1, TAAR8, PCP2, WNK2, NCR1,
THY1, PLK2, UPK3A, TWIST2, NUMA1, GTF2H1, GTF2F1, COX8A, CIDEC, DBF4, GYPA, FBLIM1, FEZ1, DNASE1L1, NR1H3, DLST, PSMD13, DOK6, SOAT2, DDX4, DDX10, SEMA4F, ESM1, VILL, KYAT3,
HOOK3, PPP1R3A, INHBB, NEUROD6, MAB21L1, MMS19, RSF1, CLN8, PANX1, NONO, NT5C, PRKCA, PTH1R, REM1, IGLV2-8, CDC23, PLEKHF1, ST13, SYN2, KCNJ8, MEOX2, NUP153, ZBTB35, PSMA4, HYLS1,
ATP13A1, PAK2, RHOA, TRPM1, CSPG4, FTMT, LRRC26, PVR, B3GALT4, TRO, ATP5F1D, SDS, JPH4, IRX6, TMSB10, GRIN1, VAX1, PRB2, IRX1, CD207, B4GALT6, FXYD5, P2RX7, PKIB, TMEM51,
OR5K2, RAI2, PUF60, SLC34A3, PIGR, ST6GALNAC1, BAG2, CYP4V2, TIMM9, IRAK4, CXCR4, BATF, RPL3, CARD11, AGPAT1, TRIM47, YBX1, SERPINF2, DCTN4, AMACR, ACT, ANO9, FHOD1, MVP, PIGF,
AP1M1, GCNT1, ATF3, SLC2A4RG, MTM1, GPAT3, ADGRB3, PDGFRL, TDO2, ETV4, DLX4, CES1, USP9Y, PITPNB, CDK5R2, B3GALNT1, MLF2, TCL1B, ASPSCR1, YARS2, SP6, EXTL3, SCRT1, KCNMA1, KRT8,
IGLC3, FKBP10, MYOT, COX11, SLC6A11, RRN3, IFITM1, CTNNAL1, CALCR, XRCC2, CIAO1, FBXO44, TRPV2, GZMA, JAML, RPRM, ANKRD23, OVGP1, TBX6, NMU, KCNJ13, POTEF, PPP1CA, MYRF, RELB,
MMACHC, TRIB1, SYTL5, EDN2, AIFM1, POTEI, SLC22A6, IGLV5-52, MAP3K12, F2R, SERPINB6, CENPF, BNIP3, SYCP1, LSR, ZDHHC14, OR10K2, ACYP2, PRKCZ, HUS1, ATG14, TNFRSF1B, CISD1, IRF5, WNT5A,
RB1CC1, RETN, DAB2, NEK2, TK2, MARK3, VLDLR, TIA1, GPR35, AREG, CEACAM3, ADIPOR2, DPAGT1, ACO1, PDZK1IP1, AQP11, SEMG1, FLVCR2, ATP1B1, GJA5, IL33R, RPL13A, RTN3, EEF2K, CREG1,
PDIA3, RING1, ACOX3, SLC38A4, XPO4, CHRM1, AIPL1, SATB2, POSTN, COMMD7, MLYCD, MIRLET7B, CALCOCO2, DPH2, FCER1A, ANAPC1, MRS2, KCNK10, PRAMEF6, NAT1, NEDD9, TMEM131, HES4, STAT2, SLC25A6,
SPINT2, ART5, PIK3R1, PPP4C, SERPINI2, SLC5A5, UQCRFS1, PIM2, PRC1, PAX8, LATS2, CTTNBP2, FOLH1B, ZNF165, RAP1B, SHMT2, RALB, ZDHHC9, MEOX1, TXNIP, ACKR5, ACVR2B, NFE2, STRAP, GADD45B,
SPDEF, SFN, SOX18, ADCY8, DAO, CLIC6, DEFB103A, NINJ1, TES, POU3F3, SGCA, NEO1, DDX3X, PPP2R1B, RNF167, FRY, UTF1, GRK1, ATAD5, IRX3, CXCL13, REPS2, BCL2A1, ST3GAL3, UBA3,
CYP2D7, GCFC2, SAE1, DMP1, TRIM5, SCP2D1, KIF1A, CDKN2D, BMP6, GPAA1, AMD1, NEK6, WIF1, UHRF2, MRTFA, NDRG4, NMNAT3, CEBPZ, PDCD10, CNTNAP2, GPM6A, PRG1, TNFRSF10C, LAMP3, IGHV4-34,
PDE4C, FOXD4, CYP2D6, DCK, THEM4, BMPR1B, C8B, H2AZ1, H1-2, JAM2, MESP1, TINF2, CAPN7, PUS1, STRBP, AKT2, CNOT1, HDAC11, RPIA, DEFB103B, THUMPD1, IRF3, SFRP5, HOOK2, QRSL1,
RPL15, HOXD1, ANGPT2, PICALM, CMA1, ADH4, SHD, GJA8, TPT1, CYP3A5, CD69, SLC18A3, KLK15, TNS2, TLR1, PRSS21, FLAD1, LDOC1, FCGR2B, ACP1, UGDH, NBAS, IER3, NDRG2, SRSF4,
FIS1, S100A5, RGS2, BEST2, HAT1, PKIA, HAVCR2, ISG20, CNTN2, NFKBIL1, MTHFD1, HLA-DPB1, IFNB1, CCNF, PBRM1, SHANK2, CXCL14, KHK, HNRNPU, MIR26B, ISG15, MCM7, ANXA10, MINDY3, NMNAT2,
MIR183, TRPC5, HPX, SCAI, SLC9A1, SIGLEC14, ZNF132, LGALS9, MGLL, MAGED2, RELA, ULBP3, OVOL2, TNFRSF25, PFDN4, MXD1, EFNA1, TBL1X, CHCHD4, SNRNP200, LY75, DBI, FCGR3A, MTDH, FBXO17,
SLC3A2, PLEKHN1, GZMB, ROBO1, CXCL10, CXCL11, PSEN2, SENP6, GDF11, CMAS, ST3GAL6, ABCB11, TFAP4, MIR184, GATA6, NUAK1, TBXA2R, PLA2G10, GNAO1, CRPPA, ELL, TSEN54, GJA4, PRX, GRK6,
CACNA1F, HPGDS, HOMER2, ARG1, UCP2, CRCP, NALCN, NEDD8, CLTA, PRPS1L1, ARHGEF2, ID3, MST1R, EHF, ZDHHC8, STK39, EEA1, UGT2B11, TFPI2, FAM120B, TARM1, TWSG1, NDUFA1, TMPRSS2, PAM,
NACA, FAM167A, DYNLT1, EFNA3, RORC, SYT4, KLK8, UGT2B10, KIF5B, NADK, CKAP4, ABL2, CFAP100, SLC22A3, HBEGF, PRKRA, MASP2, ATG4B, CD93, UBASH3A, ERLIN2, IL4R, SNAI1, PTK7, HOXC6,
ABHD16A, CSF1, MRI1, CARTPT, TECR, HEY1, HPCA, MMP13, ATP8B1, DUSP10, BMF, FNTA, PTK2B, ITCH, DEFB106B, NAPEPLD, MYC, ZNF410, TTBK1, FEZF1, VAMP2, BAG1, CFAP52, HS3ST2, IFNA5,
BTF3, FAP, LOXL1, VDAC3, POU2F1, DEFA5, UGT2B15, SUPT20H, PHF1, GORASP2, GLE1, HTRA1, SBF1, DPEP1, SLC36A3, SULF2, BMP3, TNFSF13B, IDO1, ABCD4, NAA10, PLA2G6, CDH13, ZNF397, BRAP,
MUC6, ECE1, RAE1, PHIP, SAP30, MIR98, BRF1, DLD, ENPP3, SLC67A1, KCP, B3GAT2, TNFRSF10B, ETV5, PDE1A, HACE1, ETHE1, RAPGEF5, CASZ1, DAPK3, TEAD2, MATN2, CEP57, UTP15, ADAR,
CGB7, LRIG1, MT4, ZNF77, CAMLG, EPAS1, ZFYVE26, TPM4, SLC2A12, CGB5, DNAJB12, CLN3, RREB1, CFD, SLC2A3, CCL3, VAC14, NLK, OXT, CNMD, KDM5A, FBLN2, ATG7, C9, TNMD,
SCTR, TOP2A, TBL1Y, LHX8, IGFBP7, SDF4, COL18A1, HYCC1, IRF1, CTNND1, TAX1BP1, CR2, EGF, HNMT, CNNM4, ZNF133, PRDX3, ABCA7, SLC22A2, EPHA1, VTI1B, DGKI, EGOT, PRG4, IFITM5,
KIF23, RO60, IL4, SULF1, PSME2, RBM23, SERPINI1, UCN3, CHKB, RETREG1, SCG2, ARHGAP26, VNN2, SIRPA, UGT2B4, FXYD1, CAMK1, NKX1-1, NPAS4, HRH3, PSMB3, FBLL1, EPS8L3, MYOG, DERL1,
BRMS1L, SAMD11, ADK, MAGEA9B, CD81, SREBF2, MAGEA9, GDA, SRSF5, NUB1, MT3, ADRA2C, SPAG11A, PPP1R9B, HR, CAV2, SLC35B4, FMN2, VAMP3, PIGG, IGLV3-9, NAMPT, GUK1, PDSS2, PDCL,
G3BP1, DCPS, ASNS, PPARD, HSPG2, VRK2, SEPTIN8, DCTN2, P2RY6, TRPV1, SPOCK1, CGB3, BRAF, CGB8, SIK2, BCAP31, PAPSS1, DNASE2, SNED1, RALA, XBP1, SGCZ, TAL1, PCLO, CRADD,
DST, BCKDK, ELAVL4, ENO3, SIX4, PCBP2, ARG2, SLC6A2, NKRF, NBPF10, STAT4, SERPINH1, RGMA, CCL5, GALP, ACE2, CSNK2A2, SP8, SLC71A1, RYBP, TSHB, YWHAQ, EIF3F, NDUFS1, BNIP2,
SARNP, SLC37A4, RTN4R, EP400, FGF21, DPP7, BATF2, ITGAV, CRABP1, SOCS3, IGHV3-9, FASN, SYNE1, ZSCAN1, SLC4A9, COPS5, DGKE, CSNK2B, LMLN, SOD3, TOMM40, MDM4, PIGM, CASP10, GGA3,
AGER, LFNG, BNIP3L, SLC25A18, PNMA2, PTPRA, IGLL5, ICAM3, KLRG1, NUMB, PTN, RRM2, THBS2, USP5, DNASE1L3, LSAMP, PHLDA1, RBP4, PPARA, CPEB1, ESRRG, LMF1, EEF1A2, GMFB, LDLRAP1,
KLRK1, LIN9, HSD11B1, E2F3, AQP9, VPS4A, NR1I2, ADAMTS13, JUNB, CST7, AIF1, CFAP74, PARD3, CD24, MIR210, ZNF407, RBM5, CYB5R3, SLC6A15, RARB, POMT1, CDH17, CREM, WDHD1, SFTPC,
XPO5, MCAT, GYS1, KCNJ3, FAS, OR5K1, WWC1, KRTAP10-9, ATP2B3, ELP3, SPAG11B, ARHGAP18, CRYBB3, NLGN2, KAT8, CUL1, OR3A1, MATR3, CELSR3, CAND2, SLC5A8, NEUROG1, PROK1, TREM1, CYP2B6,
MOCOS, BAGE2, RAPGEF4, UROD, PTPRT, C1QTNF12, VWA2, HTR3A, HOXD9, TP73, TRPM3, IRAK1, BACH1, IPO13, DKK3, NDUFS4, SEPTIN11, PGAM2, PER3, TREM2, NDUFA9, KHDC3L, MAP2K6, GOSR2, PPBP,
ST18, CFLAR, MCCC2, IGHV4-39, NOP10, PRIM1, GYS2, GPANK1, HUWE1, CPN1, ZNF396, GRP, IGLL1, FSIP1, CD46, SLCO2B1, DLL4, AGTR2, DNASE2B, BOD1, RCC1, GGNBP1, MIF, KCNH5, MEF2D,
UNC80, LMX1A, CX3CL1, FZD7, PARG, HMGA1, SFSWAP, FGF19, DNMT3A, MOCS3, UNC5C, CLEC10A, PIK3CG, CRTC1, SLC38A8, DEFA4, HEXIM1, HCFC1, CCND2, MAPK9, ATP5PO, CACNA1G, PTP4A1, NPEPPS, LYN,
PRIMA1, TP53INP1, ANO10, CKMT2, ST20, WDR5, LOXL2, ID2, HES5, MAF, ANXA2, IL2RA, LMO1, RAD9A, TIE1, FICD, MGST1, SAV1, MEA1, KLF2, TAF3, WNT9B, ZCCHC14, THBD, FAM3B,
TP53AIP1, EIF2B1, PGRMC1, SPATA21, GAB2, KDM1A, CHRNA1, EREG, PDCD1, VIPR1, CD8B, FCMR, WASHC5, UHRF1, KIF1B, TSC22D3, MUC12, PTGDR, MELK, SPAST, RRAS2, CLU, SOCS2, RTN1
